Gene set: iga deposition in the glomerulus
Species: Homo sapiens
Database: Harmonizome dataset GWASdb SNP-Phenotype Associations
Link: http://jjwanglab.org/gwasdb/gwasdb2/gwasdb2/go_trait/HP:0000794
Set type: phenotype
Association: gene-phenotype associations by manual GWAS curation
Measurement: genetic association by data aggregation from genome-wide association and other genetic association studies

Genes (8):
- MTMR3 (myotubularin related protein 3)
- TNFSF13 (TNF superfamily member 13)
- MPDU1 (mannose-P-dolichol utilization defect 1)
- ACOXL (acyl-CoA oxidase like)
- IGHMBP2 (immunoglobulin mu DNA binding protein 2)
- BBS9 (Bardet-Biedl syndrome 9)
- HLA-DPB1 (major histocompatibility complex, class II, DP beta 1)
- PIGR (polymeric immunoglobulin receptor)
